Relations of Homo sapiens FKBP2 in curated interaction databases, through Pathway Commons

FKBP2 interacts with ACAA2 (BioGRID) [PMID 26344197]; ALDOA (BioGRID) [PMID 26344197, 31536960]; ALDOC (BioGRID) [PMID 26344197]; ARFGEF1 (BioGRID/HPRD) [PMID 12606707]; ARFGEF2 (BioGRID) [PMID 12606707]; ATP6AP2 (BioGRID) [PMID 26344197]; ATXN1 (IntAct) [PMID 32814053]; BAG6 (IntAct/BioGRID/HPRD) [PMID 16169070]; BARD1 (BioGRID) [PMID 22990118]; BCAR1 (BioGRID) [PMID 33001583]; C11orf54 (BioGRID) [PMID 26344197]; C1QC (HPRD) [PMID 15353007]; CARHSP1 (BioGRID) [PMID 26344197]; CDKN2A (BioGRID) [PMID 12606707]; CRYZ (BioGRID) [PMID 26344197]; CST1 (BioGRID) [PMID 36369321]; CTSL (BioGRID) [PMID 34709727]; CUL3 (BioGRID) [PMID 35563538]; DNAJC2 (BioGRID) [PMID 26344197]; DPP4 (BioGRID) [PMID 34709727]; DSTN (BioGRID) [PMID 31536960]; ENO1 (BioGRID) [PMID 26344197]; ENO2 (BioGRID) [PMID 26344197]; ENO3 (BioGRID) [PMID 26344197]; EPB41 (HPRD) [PMID 9531554].
FKBP2 interacts with EPB41L2 (BioGRID/HPRD) [PMID 9531554]; FKBP1A (BioGRID) [PMID 26344197]; GLOD4 (BioGRID) [PMID 26344197]; GPX4 (BioGRID) [PMID 26344197]; GRB2 (BioGRID) [PMID 26344197]; GSTK1 (BioGRID) [PMID 31536960]; HADH (BioGRID) [PMID 26344197, 31536960]; HINT1 (BioGRID) [PMID 26344197]; HLA-DPB1 (BioGRID) [PMID 33961781]; HLA-DQA1 (BioGRID) [PMID 33961781]; HSD17B10 (BioGRID) [PMID 26344197]; HTT (IntAct) [PMID 32814053]; ITPA (BioGRID) [PMID 26344197]; KATNAL1 (IntAct/BioGRID) [PMID 30021884]; LDHB (BioGRID) [PMID 35831314]; LGALS3 (BioGRID) [PMID 31536960]; LRRC59 (BioGRID) [PMID 34079125]; LTA4H (BioGRID) [PMID 26344197]; LYZ (BioGRID) [PMID 33961781]; MAPK3 (IntAct/BioGRID) [PMID 18230642, 18624398]; MAPT (IntAct) [PMID 35063084]; MAX (BIND) [PMID 12808131]; MSN (BioGRID) [PMID 26344197]; MYC (BIND) [PMID 12808131]; NME2 (BioGRID) [PMID 26344197].
FKBP2 interacts with NR2C2AP (BioGRID) [PMID 26344197]; NUTF2 (BioGRID) [PMID 26344197]; PDIA4 (BioGRID) [PMID 34079125]; PPIA (BioGRID) [PMID 31536960]; PPIB (BioGRID) [PMID 26344197]; PTGES3 (BioGRID) [PMID 20661446]; QKI (BioGRID) [PMID 35831314]; RAB10 (BioGRID) [PMID 26344197]; RAB3C (BioGRID) [PMID 22956769]; RAB6A (BioGRID) [PMID 22956769]; RAP2A (IntAct/BioGRID) [PMID 18230642, 18624398]; RPL19 (IntAct/BioGRID) [PMID 30021884]; S100A9 (IntAct) [PMID 28152021]; SKP1 (BioGRID) [PMID 26344197]; SSBP1 (BioGRID) [PMID 35831314]; ST14 (BioGRID) [PMID 33961781]; SUMO3 (BioGRID) [PMID 26344197]; TAF1 (BIND) [PMID 12808131]; TAGLN (BioGRID) [PMID 26344197]; TAGLN2 (BioGRID) [PMID 26344197]; TCTN1 (IntAct/BioGRID) [PMID 26638075]; TGOLN2 (BioGRID) [PMID 35696571]; TMEM131 (BioGRID) [PMID 33961781]; TMEM39A (BioGRID) [PMID 33961781]; TRIM67 (BioGRID) [PMID 36215168].
FKBP2 interacts with TTC13 (BioGRID) [PMID 33961781]; TTC17 (BioGRID) [PMID 33961781]; TXN (BioGRID) [PMID 26344197]; UBQLN1 (IntAct/BioGRID) [PMID 25416956]; UBQLN2 (IntAct/BioGRID) [PMID 32296183]; UBQLN4 (IntAct/BioGRID/HPRD) [PMID 16713569]; VAMP2 (BioGRID) [PMID 22956769]; ZRANB1 (BioGRID) [PMID 35944360].